microRNA set: Salivary gland cancer
Species: Homo sapiens
Database: miEAA, MNDR precursor

microRNAs (528):
hsa-mir-302e, hsa-mir-216b, hsa-mir-382, hsa-mir-1234, hsa-mir-153-2, hsa-mir-365b, hsa-mir-135b, hsa-mir-411, hsa-mir-320d-2, hsa-mir-518e, hsa-mir-154, hsa-mir-499a, hsa-mir-325, hsa-mir-548d-1, hsa-mir-518f, hsa-mir-100, hsa-mir-204, hsa-mir-30c-1, hsa-mir-636, hsa-mir-1296, hsa-mir-138-2, hsa-mir-493, hsa-mir-599, hsa-mir-326, hsa-mir-424,
hsa-mir-339, hsa-mir-488, hsa-mir-378f, hsa-mir-544b, hsa-mir-409, hsa-mir-615, hsa-mir-758, hsa-mir-384, hsa-mir-147b, hsa-mir-502, hsa-mir-302d, hsa-mir-509-3, hsa-mir-190a, hsa-mir-551a, hsa-mir-378h, hsa-mir-564, hsa-mir-128-1, hsa-mir-373, hsa-mir-151a, hsa-mir-92a-2, hsa-mir-218-1, hsa-mir-200a, hsa-mir-320a, hsa-mir-1256, hsa-mir-519e,
hsa-mir-622, hsa-mir-29b-2, hsa-mir-214, hsa-mir-16-1, hsa-mir-199b, hsa-mir-149, hsa-mir-15a, hsa-mir-548c, hsa-mir-610, hsa-mir-451a, hsa-mir-489, hsa-mir-145, hsa-mir-126, hsa-mir-33b, hsa-mir-584, hsa-mir-616, hsa-mir-548a-2, hsa-mir-181d, hsa-mir-652, hsa-mir-621, hsa-mir-329-1, hsa-mir-410, hsa-mir-9-1, hsa-mir-224, hsa-mir-451b,
hsa-mir-1179, hsa-mir-514a-2, hsa-mir-26a-1, hsa-mir-520g, hsa-mir-642b, hsa-mir-519c, hsa-mir-217, hsa-mir-3179-3, hsa-mir-188, hsa-mir-378e, hsa-mir-591, hsa-mir-659, hsa-mir-509-2, hsa-mir-331, hsa-mir-592, hsa-mir-124-1, hsa-mir-297, hsa-let-7a-2, hsa-mir-550b-1, hsa-mir-596, hsa-mir-658, hsa-mir-512-1, hsa-mir-361, hsa-mir-1286, hsa-mir-593,
hsa-mir-23b, hsa-mir-590, hsa-mir-1231, hsa-mir-378d-2, hsa-mir-129-2, hsa-mir-510, hsa-mir-144, hsa-mir-492, hsa-mir-301b, hsa-mir-498, hsa-mir-194-2, hsa-mir-140, hsa-mir-125a, hsa-mir-338, hsa-mir-518b, hsa-mir-3130-1, hsa-let-7c, hsa-mir-320c-2, hsa-mir-1227, hsa-mir-431, hsa-mir-200c, hsa-mir-377, hsa-mir-26a-2, hsa-mir-107, hsa-mir-513a-1,
hsa-mir-765, hsa-let-7g, hsa-mir-16-2, hsa-mir-640, hsa-mir-30c-2, hsa-mir-200b, hsa-mir-193a, hsa-mir-127, hsa-mir-1266, hsa-mir-105-1, hsa-mir-1233-1, hsa-mir-152, hsa-mir-206, hsa-mir-661, hsa-mir-199a-1, hsa-mir-574, hsa-mir-519d, hsa-mir-1302-3, hsa-mir-378g, hsa-mir-450a-1, hsa-mir-10a, hsa-mir-26b, hsa-mir-381, hsa-mir-516b-2, hsa-mir-526a-2,
hsa-mir-133a-1, hsa-mir-519a-2, hsa-mir-133b, hsa-mir-302f, hsa-mir-497, hsa-mir-30b, hsa-mir-1285-1, hsa-mir-648, hsa-mir-301a, hsa-mir-507, hsa-mir-320d-1, hsa-mir-181b-2, hsa-mir-521-2, hsa-mir-1260a, hsa-mir-186, hsa-mir-1471, hsa-mir-3186, hsa-mir-202, hsa-mir-655, hsa-mir-941-4, hsa-mir-101-1, hsa-mir-744, hsa-mir-518c, hsa-mir-450a-2, hsa-mir-557,
hsa-mir-517a, hsa-mir-500b, hsa-mir-330, hsa-mir-129-1, hsa-mir-517c, hsa-mir-711, hsa-mir-371a, hsa-mir-2110, hsa-mir-527, hsa-mir-1290, hsa-mir-378b, hsa-mir-646, hsa-mir-320e, hsa-mir-153-1, hsa-mir-9-3, hsa-mir-130a, hsa-mir-506, hsa-mir-372, hsa-mir-99b, hsa-mir-187, hsa-mir-1224, hsa-mir-151b, hsa-mir-1297, hsa-mir-329-2, hsa-mir-499b,
hsa-mir-1258, hsa-let-7a-1, hsa-mir-27a, hsa-mir-34a, hsa-mir-106b, hsa-mir-550b-2, hsa-mir-1302-7, hsa-mir-345, hsa-mir-128-2, hsa-mir-602, hsa-mir-9-2, hsa-mir-302b, hsa-mir-31, hsa-mir-133a-2, hsa-mir-642a, hsa-mir-575, hsa-mir-1915, hsa-mir-19b-1, hsa-mir-135a-2, hsa-mir-1229, hsa-mir-515-1, hsa-mir-101-2, hsa-mir-105-2, hsa-mir-1275, hsa-mir-766,
hsa-mir-20b, hsa-mir-337, hsa-mir-1469, hsa-mir-218-2, hsa-mir-422a, hsa-mir-95, hsa-mir-183, hsa-mir-181a-1, hsa-mir-519a-1, hsa-mir-941-1, hsa-mir-449c, hsa-mir-3148, hsa-mir-454, hsa-mir-346, hsa-mir-500a, hsa-mir-1233-2, hsa-mir-628, hsa-mir-216a, hsa-mir-212, hsa-mir-17, hsa-mir-668, hsa-mir-433, hsa-mir-22, hsa-mir-139, hsa-mir-1302-8,
hsa-mir-1301, hsa-mir-490, hsa-mir-1-2, hsa-mir-548a-1, hsa-mir-1322, hsa-mir-632, hsa-mir-1302-4, hsa-mir-663b, hsa-mir-33a, hsa-mir-760, hsa-mir-516a-2, hsa-mir-425, hsa-mir-375, hsa-mir-450b, hsa-mir-522, hsa-mir-3940, hsa-mir-1302-5, hsa-mir-30d, hsa-mir-487b, hsa-mir-572, hsa-mir-933, hsa-mir-603, hsa-mir-520c, hsa-mir-1293, hsa-mir-421,
hsa-mir-513b, hsa-mir-1302-6, hsa-mir-383, hsa-mir-542, hsa-mir-222, hsa-mir-299, hsa-mir-211, hsa-mir-141, hsa-mir-198, hsa-mir-208a, hsa-mir-1271, hsa-mir-663a, hsa-mir-25, hsa-mir-1249, hsa-mir-483, hsa-mir-1827, hsa-mir-526a-1, hsa-mir-223, hsa-mir-520b, hsa-mir-18b, hsa-mir-552, hsa-mir-29a, hsa-mir-449b, hsa-mir-449a, hsa-mir-708,
hsa-mir-192, hsa-mir-520e, hsa-mir-320b-2, hsa-mir-18a, hsa-mir-569, hsa-mir-369, hsa-mir-429, hsa-mir-3179-1, hsa-mir-367, hsa-mir-544a, hsa-mir-1245b, hsa-mir-196a-2, hsa-mir-1245a, hsa-mir-155, hsa-mir-181b-1, hsa-mir-671, hsa-mir-181c, hsa-mir-150, hsa-mir-103b-2, hsa-mir-7-3, hsa-mir-1-1, hsa-mir-432, hsa-mir-505, hsa-mir-516b-1, hsa-mir-1273c,
hsa-mir-98, hsa-mir-221, hsa-mir-598, hsa-mir-614, hsa-mir-660, hsa-mir-24-1, hsa-let-7i, hsa-mir-184, hsa-mir-629, hsa-mir-4306, hsa-mir-501, hsa-mir-2355, hsa-mir-515-2, hsa-mir-323a, hsa-mir-3179-2, hsa-mir-885, hsa-mir-148a, hsa-mir-494, hsa-mir-567, hsa-mir-370, hsa-mir-595, hsa-mir-550a-1, hsa-mir-215, hsa-mir-10b, hsa-mir-24-2,
hsa-let-7d, hsa-mir-376a-1, hsa-mir-1302-2, hsa-mir-767, hsa-mir-328, hsa-mir-625, hsa-mir-208b, hsa-mir-612, hsa-mir-509-1, hsa-mir-30a, hsa-mir-137, hsa-mir-1305, hsa-mir-508, hsa-mir-1228, hsa-mir-1202, hsa-mir-335, hsa-mir-520a, hsa-mir-125b-1, hsa-mir-520f, hsa-mir-374a, hsa-mir-134, hsa-mir-30e, hsa-mir-296, hsa-mir-323b, hsa-mir-196b,
hsa-mir-583, hsa-mir-525, hsa-mir-519b, hsa-mir-29b-1, hsa-let-7a-3, hsa-mir-374b, hsa-mir-28, hsa-mir-302c, hsa-mir-19a, hsa-mir-365a, hsa-mir-103b-1, hsa-mir-455, hsa-mir-342, hsa-mir-7-2, hsa-mir-1207, hsa-mir-142, hsa-mir-561, hsa-mir-138-1, hsa-mir-548b, hsa-mir-526b, hsa-mir-484, hsa-mir-191, hsa-mir-617, hsa-mir-362, hsa-mir-1246,
hsa-mir-378d-1, hsa-mir-512-2, hsa-mir-1181, hsa-mir-448, hsa-mir-363, hsa-mir-27b, hsa-mir-1183, hsa-mir-514a-1, hsa-mir-19b-2, hsa-mir-34c, hsa-mir-379, hsa-mir-106a, hsa-mir-132, hsa-mir-2861, hsa-mir-23a, hsa-mir-1909, hsa-mir-3151, hsa-mir-1285-2, hsa-mir-20a, hsa-mir-96, hsa-mir-718, hsa-mir-125b-2, hsa-mir-320c-1, hsa-mir-376a-2, hsa-mir-378i,
hsa-mir-298, hsa-mir-938, hsa-mir-942, hsa-mir-633, hsa-mir-520d, hsa-mir-181a-2, hsa-mir-376b, hsa-mir-196a-1, hsa-mir-624, hsa-mir-21, hsa-mir-550a-2, hsa-mir-99a, hsa-mir-513c, hsa-mir-190b, hsa-mir-941-3, hsa-mir-378a, hsa-mir-514a-3, hsa-mir-378c, hsa-mir-3130-2, hsa-mir-524, hsa-mir-205, hsa-mir-1302-1, hsa-mir-650, hsa-mir-523, hsa-mir-548a-3,
hsa-mir-577, hsa-mir-518a-2, hsa-mir-1299, hsa-mir-647, hsa-mir-103a-2, hsa-mir-93, hsa-mir-487a, hsa-let-7f-1, hsa-mir-195, hsa-mir-873, hsa-mir-539, hsa-mir-570, hsa-mir-92b, hsa-mir-922, hsa-mir-3196, hsa-mir-601, hsa-mir-548d-2, hsa-mir-504, hsa-mir-1303, hsa-mir-518a-1, hsa-mir-376c, hsa-mir-146b, hsa-mir-516a-1, hsa-mir-638, hsa-mir-92a-1,
hsa-mir-637, hsa-mir-324, hsa-mir-605, hsa-mir-3163, hsa-mir-29c, hsa-mir-320b-1, hsa-let-7f-2, hsa-mir-485, hsa-mir-630, hsa-mir-520h, hsa-mir-571, hsa-mir-185, hsa-mir-503, hsa-mir-146a, hsa-mir-15b, hsa-mir-491, hsa-mir-122, hsa-mir-148b, hsa-mir-675, hsa-mir-197, hsa-mir-608, hsa-mir-32, hsa-let-7e, hsa-mir-143, hsa-mir-657,
hsa-mir-124-2, hsa-mir-300, hsa-mir-944, hsa-mir-34b, hsa-mir-210, hsa-mir-1323, hsa-mir-135a-1, hsa-mir-340, hsa-mir-521-1, hsa-mir-513a-2, hsa-mir-136, hsa-mir-199a-2, hsa-mir-532, hsa-mir-423, hsa-mir-7-1, hsa-mir-130b, hsa-let-7b, hsa-mir-182, hsa-mir-194-1, hsa-mir-103a-1, hsa-mir-147a, hsa-mir-550a-3, hsa-mir-124-3, hsa-mir-193b, hsa-mir-302a,
hsa-mir-874, hsa-mir-452, hsa-mir-4257
